CD14+ endothelial progenitor cell, Blood
Homo sapiens, CellMarker 2.0

Papers: Level of CD14+-endothelial progenitor cells is not associated with coronary artery disease or cardiovascular risk factors. Age (Dordrecht, Netherlands) 2009 (PMID 19424856)
Tissue: Blood
Condition: normal

Marker genes (2):
- KDR (kinase insert domain receptor): experiment (PMID 19424856)
- CD14 (CD14 molecule): experiment (PMID 19424856)
